# tRNA N1-guanine methylation

Organism: Danio rerio
Source: Gene Ontology annotations
Aspect: biological process
Evidence codes: IBA biological aspect of ancestor

The process whereby a guanine in tRNA is methylated at position N1 of the guanine.

Genes annotated directly (3):
- trmt10b (tRNA methyltransferase 10B): involved in, IBA
- trmt10a (tRNA methyltransferase 10A): involved in, IBA
- trmt5 (tRNA methyltransferase 5): involved in, IBA

Identifier: GO:0002939
Parent terms: is a tRNA methylation
